Organism: Mus musculus
Source: Gene Ontology annotations
Aspect: molecular function
Evidence codes: IBA biological aspect of ancestor; IEA electronic annotation; ISO sequence orthology; ISS sequence or structural similarity; TAS traceable author statement

Genes annotated directly (3):
- Pigu (phosphatidylinositol glycan anchor biosynthesis, class U): enables, ISO
- Gpaa1 (GPI anchor attachment protein 1): enables, TAS PMID:10393431
- Pigk (phosphatidylinositol glycan anchor biosynthesis, class K): enables, IEA; ISS; IBA; ISO

GO term: GPI-anchor transamidase activity
Catalysis of the formation of the linkage between a protein and a glycosylphosphatidylinositol anchor. The reaction probably occurs by subjecting a peptide bond to nucleophilic attack by the amino group of ethanolamine-GPI, transferring the protein from a signal peptide to the GPI anchor.
Identifier: GO:0003923
Parent terms: is a cysteine-type endopeptidase activity; is a transferase activity, transferring nitrogenous groups
